# AMPylase activity

Organism: Mus musculus
Source: Gene Ontology annotations
Aspect: molecular function
Evidence codes: IEA electronic annotation; ISO sequence orthology; ISS sequence or structural similarity

Catalysis of the reaction: ATP + protein = diphosphate + adenylyl-protein; mediates the addition of an adenylyl (adenosine 5'-monophosphate; AMP group) to L-serine, L-threonine, and L-tyrosine residues in target proteins.

Genes annotated directly (2):
- Ficd (FIC domain containing): enables, IEA; ISS; ISO
- Selenoo (selenoprotein O): enables, IEA; ISS; ISO

Identifier: GO:0070733
Synonyms: adenosine monophosphate-protein transferase activity
Parent terms: is a adenylyltransferase activity
